microRNA set: GO0031301 integral to organelle membrane
Species: Homo sapiens
Database: miEAA, miRWalk GO mature

microRNAs (13):
- hsa-let-7a-5p
- hsa-miR-100-5p
- hsa-miR-15b-5p
- hsa-miR-186-5p
- hsa-miR-218-5p
- hsa-miR-25-3p
- hsa-miR-32-5p
- hsa-miR-320a-3p
- hsa-miR-320b
- hsa-miR-324-3p
- hsa-miR-421
- hsa-miR-877-3p
- hsa-miR-99a-5p
